Gene set: PMC3102668-pone.0019774.s021.xls-LT6 Vs LT5-up Regulation-Pig Gene Symbol
Species: Homo sapiens
Database: Enrichr library Rummagene signatures
Study: PMC3102668
Set type: gene sets mined from supplementary tables of open-access papers
Resource: https://rummagene.com/

Labelled up (58):
- CKMT2 (creatine kinase, mitochondrial 2)
- AHCY (adenosylhomocysteinase)
- CACNG1 (calcium voltage-gated channel auxiliary subunit gamma 1)
- SOD2 (superoxide dismutase 2)
- GADD45A (growth arrest and DNA damage inducible alpha)
- SUCLG1 (succinate-CoA ligase GDP/ADP-forming subunit alpha)
- SLC2A4 (solute carrier family 2 member 4)
- THBS1 (thrombospondin 1)
- PFKM (phosphofructokinase, muscle)
- PLA2G7 (phospholipase A2 group VII)
- FABP3 (fatty acid binding protein 3)
- SERPINE1 (serpin family E member 1)
- UCHL1 (ubiquitin C-terminal hydrolase L1)
- NME2P1 (NME2 pseudogene 1)
- DAD1 (defender against cell death 1)
- MAPK12 (mitogen-activated protein kinase 12)
- ENO3 (enolase 3)
- FMO1 (flavin containing dimethylaniline monoxygenase 1)
- JAK1 (Janus kinase 1)
- COX7C (cytochrome c oxidase subunit 7C)
- TPM3 (tropomyosin 3)
- CFL2 (cofilin 2)
- ACO2 (aconitase 2)
- UGP2 (UDP-glucose pyrophosphorylase 2)
- GLUL (glutamate-ammonia ligase)
- ARAF (A-Raf proto-oncogene, serine/threonine kinase)
- HADHA (hydroxyacyl-CoA dehydrogenase trifunctional multienzyme complex subunit alpha)
- PGAM2 (phosphoglycerate mutase 2)
- PDXK (pyridoxal kinase)
- GPX1 (glutathione peroxidase 1)
- ACADM (acyl-CoA dehydrogenase medium chain)
- TPM2 (tropomyosin 2)
- TNC (tenascin C)
- TFAM (transcription factor A, mitochondrial)
- CKM (creatine kinase, M-type)
- LDHB (lactate dehydrogenase B)
- RPS29 (ribosomal protein S29)
- MYH7 (myosin heavy chain 7)
- PRDX6 (peroxiredoxin 6)
- HSPA1A (heat shock protein family A (Hsp70) member 1A)
- RPSA (ribosomal protein SA)
- RPLP1 (ribosomal protein lateral stalk subunit P1)
- ATF4 (activating transcription factor 4)
- PSMB7 (proteasome 20S subunit beta 7)
- ECH1 (enoyl-CoA hydratase 1)
- RPSA2 (ribosomal protein SA 2)
- ACADL (acyl-CoA dehydrogenase long chain)
- PGK1 (phosphoglycerate kinase 1)
- ATP5F1A (ATP synthase F1 subunit alpha)
- NME1-NME2 (NME1-NME2 readthrough)
- ANGPTL4 (angiopoietin like 4)
- PSMA4 (proteasome 20S subunit alpha 4)
- PSMC5 (proteasome 26S subunit, ATPase 5)
- NME2 (NME/NM23 nucleoside diphosphate kinase 2)
- PSMD4 (proteasome 26S subunit ubiquitin receptor, non-ATPase 4)
- PPP1CB (protein phosphatase 1 catalytic subunit beta)
- RPS20 (ribosomal protein S20)
- ADSL (adenylosuccinate lyase)
